Organism: Canis lupus familiaris
Source: Gene Ontology annotations
Aspect: biological process
Evidence codes: IBA biological aspect of ancestor; IEA electronic annotation; ISS sequence or structural similarity

Genes annotated directly (2):
- GJA1 (gap junction protein alpha 1): involved in, IEA; ISS
- EFNA2 (ephrin A2): involved in, IBA; IEA

Genes annotated directly: involved in, IEA (6):
- P3H4 (prolyl 3-hydroxylase family member 4 (inactive))
- NOTCH2 (notch receptor 2)
- HTR1B (5-hydroxytryptamine receptor 1B)
- LGR4 (leucine rich repeat containing G protein-coupled receptor 4)
- SPP2 (secreted phosphoprotein 2)
- EPHA2 (EPH receptor A2)

Further genes annotated to more specific terms (4):
ACP5, GPR55, PTK2B, TPP1

GO term: bone remodeling
The continuous turnover of bone matrix and mineral that involves first, an increase in resorption (osteoclastic activity) and later, reactive bone formation (osteoblastic activity). The process of bone remodeling takes place in the adult skeleton at discrete foci. The process ensures the mechanical integrity of the skeleton throughout life and plays an important role in calcium homeostasis. An imbalance in the regulation of bone resorption and bone formation results in many of the metabolic bone diseases, such as osteoporosis.
Identifier: GO:0046849
Synonyms: bone remodelling
Parent terms: is a tissue remodeling
Child terms with annotated genes: bone resorption (4)
